Organism: Homo sapiens
Source: DGIdb

Targets (4):
- GRIA1 (glutamate ionotropic receptor AMPA type subunit 1): modulator; GuideToPharmacology
- GRIA2 (glutamate ionotropic receptor AMPA type subunit 2): modulator; GuideToPharmacology
- GRIA3 (glutamate ionotropic receptor AMPA type subunit 3): modulator; GuideToPharmacology
- GRIA4 (glutamate ionotropic receptor AMPA type subunit 4): modulator; GuideToPharmacology

Compound: LY392098
